microRNA set: negative regulation of type III interferon production (GO:0034345)
Species: Homo sapiens
Database: miEAA, GO Annotations mature

microRNAs (1):
- hsa-miR-29b-3p
